protein-disulfide reductase [NAD(P)H] activity
Xenopus tropicalis, Gene Ontology annotations

Catalysis of the reaction: protein-dithiol + NAD(P)+ = protein-disulfide + NAD(P)H + H+.

Identifier: GO:0047134
Synonyms: protein disulfide reductase (NAD(P)H) activity; protein-disulfide reductase (NAD(P)) activity
Parent terms: is a protein-disulfide reductase activity; is a oxidoreductase activity, acting on a sulfur group of donors, NAD(P) as acceptor
Child terms with annotated genes: thioredoxin-disulfide reductase (NADPH) activity (5)
Aspect: molecular function
Evidence codes: IBA biological aspect of ancestor; IEA electronic annotation

Genes annotated directly (2):
- txndc17 (thioredoxin domain containing 17): enables, IEA; IBA
- nxn (nucleoredoxin): enables, IEA

Further genes annotated to more specific terms (4):
- txnrd2 (thioredoxin reductase 2)
- selenot (selenoprotein T)
- txnrd3 (thioredoxin reductase 3)
- txnrd1 (thioredoxin reductase 1)
